# MP_ABNORMAL_LOCOMOTOR_COORDINATION

Organism: Mus musculus
Source: MSigDB 2026.2.Mm, Mammalian Phenotype Ontology

reduced ability of an animal to maintain skillful and effective interaction of movements while engaging in behavioral locomotor activity

Members (723):
Hgsnat, Immt, Otop1, Prkab1, Mapt, Inhbb, Pparg, Cdk4, Ninj1, Cln3, Ttl, Bckdk, Strbp, Prkaa2, Ntn1, Map2k2, Atxn1, Hprt1, Pde1a, Neu1, Snapc1, Inpp4a, Dgkg, Mtmr9, Lepr,
Zbtb16, Plcb4, Atm, Nlk, Ltn1, Cdkn2c, Cav1, Prex2, Gbx1, Sez6l, Dscam, Clp1, Nnt, Scyl1, Tex21, Acbd5, Kcna1, Slc6a1, Hmox2, Tnc, Stk36, Atxn3, Cldn19, Afg3l2, Elp1,
Tent5a, Ky, Ap1g1, Rnf10, Hexb, Faf1, Elp2, Sptssb, Scn8a, Grin1, Kel, Lrig3, Scn1a, Zfp830, Dbnl, Elmod2, Tfrc, Ndrg1, Sacs, Ubap1, Gpbp1, Npc2, Lyst, Chd7, Kl,
Ndufs4, Slc38a3, Atoh1, Atp13a2, Kcnma1, Slc25a12, Zfp423, Prkn, Lsamp, Tmie, Stub1, Kif1a, Htt, Ptchd1, Cnp, Glrb, Npas3, Gaa, Rab18, Pi4k2a, Tmem176b, Ciz1, Smn1, Smpd1, Atp5mg,
Nox3, Sod2, Spart, Tnfrsf11b, Meox2, Brip1, Mpzl2, Anapc7, Rorb, Hexa, Th, Slc4a2, Ache, Herc1, Bdnf, Sez6, Apc2, Wfs1, Gde1, Slc26a4, Wnt7a, Syt2, Zic1, Plaa, Fgf22,
Etv1, Pcdh15, Snca, Kcnc1, Lmx1a, Ntsr2, Tmco1, Clcc1, Smoc1, Ppp4r3b, Sgce, Neurl1a, Slc6a3, Cers1, Fgfr3, Cntn1, Nrg1, Hells, Rgl3, Psmc2, Vps54, Canx, Fus, Lama2, Slc6a2,
Clcn3, Skor2, Lhfpl5, Dock3, Cacna1g, Nacc2, Stx1b, Kcnd3, Slc12a6, Frrs1l, Nab2, Ctsa, Scrib, Msi2, Ethe1, Bmi1, Zfyve26, Tpp1, Hhatl, Baiap2l2, Zpld1, Ndufa10, Mcoln3, Phyh, Mcoln1,
Ush1g, Wdr81, Col1a1, Tuba8, Tox2, Prx, Ttpa, Tmem51, Msra, Tbc1d7, Lamb1, Poc1a, Mettl3, Gfi1, Atf2, Nacc1, Vdr, Sirt4, Ankfy1, Dnm2, Cyba, Kif14, Bsn, Thap1, Aktip,
Rpl27a, Epg5, Msi1, Napb, Marveld1, Mecp2, Zic4, Ank, Grm8, Ube4b, Shank1, Gtf2ird1, Frmd6, Nek7, Chrnb1, Chchd10, Golt1b, Cdc42ep4, Hcn2, Grxcr1, C9orf72, Araf, Gli2, Myo7a, Tk2,
F3, Trp53bp2, Adnp, Psma5, Uhrf1, Brinp2, Adcy1, Ngf, Lrrk1, Kcnq1, Snap25, Unc5c, Fgf14, Aff1, Epm2a, Bbs5, Zmpste24, Matr3, Slc7a10, Ireb2, Micu1, Csf1r, Thoc2, Zscan5b, Errfi1,
Inpp5a, Cd300a, Akr1c14, Slc25a13, Dab1, Large1, Egr2, Bean1, Arsa, Pjvk, Ap5z1, Pdia6, Esyt1, Grin2d, Fzd4, Pcdha9, Zfp597, Gnas, Aars1, Mir199a-2, Hgs, Coq8a, Adam23, Bloc1s5, Ankfn1,
Glra1, Acan, Cwh43, Jhy, Npr2, Cerk, Pole4, Gabrb3, Clstn3, Bmal1, Nptn, Atg4b, Gnaq, Myh4, Cplx2, Vac14, Cacna2d2, Ptprr, Selenop, Kcnv1, Mpz, Scn4b, Nr2f1, Musk, Hydin,
2310061I04Rik, Etv4, Efnb3, Map1a, Ppt1, Minar2, Aifm1, Calb1, Zic5, Prnp, Hnrnph2, Ryk, Txlna, Atcay, Plcz1, Trim2, Slc4a10, Trp53, Mysm1, Psap, Trim44, Cp, Nedd4, Camk4, Cend1,
Espn, Gpr33, Myo6, Arpc5l, Gipr, Uchl1, Ifnar1, Ass1, Armh4, Atp7a, Tcf4, Fbxo41, Vps13a, Nme3, Samd4, Sema3f, Dixdc1, Ngfr, Cast, Idua, Arx, Cstb, Syt4, Iigp1c, Cntnap1,
Arcn1, Coq9, Trim39, Slc17a5, Vps35, Morc2a, Ifit2, Hnrnpu, Trak1, Robo3, Dync1li1, Ddhd2, Pdgfra, Stk3, Atp2b2, Reep1, Ift56, Neurod2, Gan, Pah, Usp22, Ppp2r5c, Myo15a, Epb41l3, Ids,
Ugt8a, Ftl1, Gsk3a, Golga2, Flnb, Enpp1, Acy1, Atp8a2, Adgrg6, Ostm1, Lrrc56, Mfsd2a, Slc12a5, Cachd1, Mirc35hg, Plp1, Gas1, Gusb, Phex, Cdh23, Abcd2, Ntf3, Barx2, Dapk1, L1cam,
Ube3c, Sox9, Itpa, Npepps, Mfn2, Ccr10, Scn1b, Ndrg4, Ube3a, Hcn1, Dnah5, Sgcg, Dctn1, Ppfia2, Pla2g6, Sox14, Atp1a3, Gt(ROSA)26Sor, Fuca1, Cacnb4, Dync1h1, Lama4, Abhd12, Thra, Foxi1,
Gpr156, Adam22, Pmp22, Hspg2, Kcnb1, Gdap1, Qki, Slc12a2, Klhl1, Hfe, Gal3st1, Myo9a, Dst, Emc10, Twsg1, Sun1, Spast, Asah1, Lingo3, Kcne1, Fig4, Slc19a2, App, Mtm1, Mboat7,
En1, Bscl2, Cmas, Atn1, Tmprss3, Elmod1, Ten1, Cacna1b, Ldb3, Tubb2a, Chp1, Mdga2, Otog, Col1a2, Spred1, Kmt2d, Prkcg, Hoxc8, Btd, Polr3a, Stx6, Vipr1, Suco, Pycr2, Foxb1,
Gabrg2, Casp3, Nrep, Lefty1, Gnptab, Cftr, S1pr2, Svop, Bicd2, Lyn, Galc, Caskin1, Sytl1, Neurod4, Stard9, Cpe, Cln8, Agl, Rps9, Rgn, Camk2b, Dao, Pitpna, Plxna2, Napa,
Mstn, Rac3, Efl1, Reln, Notch3, Kcnn2, Oxr1, Pbrm1, Park7, Prepl, Drd2, Aspa, Clic5, Chn1, Atl1, Krt90, Opa3, Pcdh10, Ip6k3, Fxr1, Opa1, Lpin2, Pfdn5, Spg7, Ank3,
Gria1, Pura, Ppm1l, Taco1, Nemf, Slc9a6, Foxa2, Nfix, Prg4, Tmem63a, Rnd3, Vegfa, Ctnna2, Ighmbp2, Camta1, Gdf5, Arl6ip1, Aga, Il17ra, Slc25a32, Agrn, 2310039L15Rik, Zdhhc17, Myo5a, Atp6v0a1,
Mid1, Tor1a, Ercc1, Tmc1, Eif2b4, Cfap276, Fbn2, Rabgap1, Slc6a8, Slc2a1, Slc5a5, Polg, Ctsf, Slc1a4, Agtpbp1, Htra2, Ppt2, Hmbs, Egr3, Borcs7, Tubb4a, Ebf2, Mir34a, Hal, Car8,
Cplx1, Hsd17b4, Pitrm1, Hipk2, Bloc1s6, Lipi, Hoxa2, Hoxd10, Neb, Cacna1a, Rora, Arsb, Rnf170, Elp6, Cit, Synj1, Cyb561, Cyp19a1, Sod1, Mei1, Setdb2, Sorl1, Cycs, Dnajc5, Nwd1,
Tecpr2, Srrm3, Dcc, Klhl17, Rhbdf1, Itsn1, Ccr2, Shank3, E2f5, Timp2, Sirt3, Atp7b, Rccd1, Prmt8, Kcna2, Ctsd, Sult4a1, Pgam5, Dmd, Sptbn2, Vamp1, Pink1, Pou4f3, Washc4, Mmp14,
Aldh5a1, Mag, Dmrt3, Ptprd, Zfp212, Mir96, Lmna, Fcgr3, P2rx5, Slc25a46, Hcrt, Git1, Pex10, Sox2, Usp31, Pex2, Tbp, Babam2, Acp2, Gnao1, Bace1, Eif2b5, Neurod1, Trpc3, Usp14,
Edaradd, Gabbr1, Fign, Pigg, Dnm3os, Marco, Grm1, Slc9a1, Mbp, Dok7, Atp5mk, Gars1, Map1b, Runx3, Npc1, Gpr22, Glb1, Rdh13, Acads, Gosr2, Cldn11, Myh10, Grin3b, Atp2b1, Epha4,
Spg11, Gulo, Atrn, Ntrk3, Tbx10, Zfp106, Lpin1, Mtmr2, Hoxb8, Arvcf, Zfp39, Nrxn2, Plpp7, Oca2, Stxbp5, Whrn, Hip1, Slc30a4, Twist1, Sil1, Ush1c, Ube2b, Slurp1, Sptbn4, Stat1,
Kcnj6, Shc1, Dlg5, Slc6a5, Pou3f4, Eif4e3, Atxn7, Bahcc1, Arhgap10, Dnm1, Itpr1, Polr3gl, Cacng2, Prdm4, Grid2, Wnt1, Cimap1d, Rreb1, Jam3, Zfp287, Pthlh, Clcn1, Cbln1

Exact source: MP:0003312
